lethal fetal cerebrorenogenitourinary agenesis/hypoplasia syndrome
Homo sapiens, GenCC gene-disease validity submissions

Identifier: MONDO:0014552

Genes (1):
- KIF14 (kinesin family member 14): moderate (autosomal recessive, Ambry Genetics); strong (autosomal recessive, Labcorp Genetics (formerly Invitae)) PMID:250554 PMID:23308235; supportive (autosomal recessive, Orphanet) PMID:24128419
